Organism: Mus musculus
Source: Rat Genome Database disease ontology annotations
Evidence codes: IAGP association of genotype and phenotype; ISO sequence orthology

Genes annotated directly (1):
- Trp63 (transformation related protein 63): IAGP from MouseDO; ISO from OMIM; ISO from ClinVar PMID:10535733; 4 more | susceptibility, ISO PMID:10535733

Disease: ectrodactyly, ectodermal dysplasia, and cleft lip-palate syndrome 3
An EEC syndrome characterized by autosomal dominant inheritance of absence of the central parts of the hands and feet, resulting in split-hand/foot malformation, ectodermal dysplasia, and cleft lip with or without cleft palate that has material basis in heterozygous mutation in the TP63 gene on chromosome 3q28.
Identifier: DOID:0060783
Synonyms: EEC3; EEC Syndrome 3
Parent terms: is a EEC syndrome; is a Congenital Foot Deformities; is a Congenital Hand Deformities
